# myoclonic dystonia 34

Organism: Mus musculus
Source: Alliance of Genome Resources disease annotations
Evidence codes: IEA electronic annotation

A dystonia characterized by childhood-onset dystonia primarily involving the hands and neck, with a fast tremor with superimposed myoclonus that has material basis in heterozygous mutation in the KCNN2 gene on chromosome 5q22.

Associated genes (1):
- Kcnn2 (potassium intermediate/small conductance calcium-activated channel, subfamily N, member 2): implicated via orthology, IEA based on KCNN2 (Hsa)

Identifier: DOID:0060957
Synonyms: DYT34
Parent terms: is a autosomal dominant disease; is a myoclonic dystonia
